Set: Monosomy 22
Species: Homo sapiens
Database: Enrichr library DisGeNET
Set type: genes associated with a disease
Resource: https://www.disgenet.org

Genes (12):
ADD1, ADD3, ANPEP, BCL2, CD55, CD69, ERBB2, ERG, NF2, PDGFB, PDGFRB, SMARCB1
